GO term: non-replicative DNA transposition
Species: Homo sapiens
Database: Gene Ontology annotations
Description: Process by which a transposable element is excised from the donor site and integrated at the target site without replication of the element. Also referred to as cut-and-paste transposition.
Identifier: GO:0098038
Synonyms: cut-and-paste transposition; non-replicative transposition, DNA-mediated
Parent terms: is a DNA transposition
Aspect: biological process
Evidence codes: IBA biological aspect of ancestor; IEA electronic annotation; IMP mutant phenotype

Genes annotated directly (1):
- PGBD5 (piggyBac transposable element derived 5): involved in, IMP PMID:26406119; IEA; IBA
